# dorsal aorta morphogenesis

Organism: Homo sapiens
Source: miEAA, miRPathDB GO Biological process mature

microRNAs (1):
hsa-miR-296-5p
